Transcription factor: TFCP2L1 (transcription factor CP2 like 1)
Species: Homo sapiens
Database: TransmiR v3, ChIP-seq

Level 1: binding at a predicted promoter (4):
hsa-mir-12136 hsa-mir-3193 hsa-mir-5087 hsa-mir-5188

Level 2: binding at a promoter supported by high-throughput data (2):
- hsa-mir-612
- hsa-mir-937
